Organism: Bos taurus
Source: Gene Ontology annotations
Aspect: biological process
Evidence codes: IEA electronic annotation

Genes annotated directly: involved in, IEA (12):
- AARS1 (alanyl-tRNA synthetase 1)
- AARS2 (alanyl-tRNA synthetase 2, mitochondrial)
- AARSD1 (alanyl-tRNA synthetase domain containing 1)
- EARS2 (glutamyl-tRNA synthetase 2, mitochondrial)
- EPRS1 (glutamyl-prolyl-tRNA synthetase 1)
- FARS2 (phenylalanyl-tRNA synthetase 2, mitochondrial)
- FARSA (phenylalanyl-tRNA synthetase subunit alpha)
- QARS1 (glutaminyl-tRNA synthetase 1)
- TARS1 (threonyl-tRNA synthetase 1)
- TARS2 (threonyl-tRNA synthetase 2, mitochondrial)
- TARS3 (threonyl-tRNA synthetase 3)
- YARS2 (tyrosyl-tRNA synthetase 2)

Further genes annotated to more specific terms (31):
- CARS1 (cysteinyl-tRNA synthetase 1)
- FARSB (phenylalanyl-tRNA synthetase subunit beta)
- RARS2 (arginyl-tRNA synthetase 2, mitochondrial)
- WARS2
- HARS2 (histidyl-tRNA synthetase 2, mitochondrial)
- LRRC47 (leucine rich repeat containing 47)
- YARS1 (tyrosyl-tRNA synthetase 1)
- DALRD3 (DALR anticodon binding domain containing 3)
- CARS2 (cysteinyl-tRNA synthetase 2, mitochondrial)
- VARS2 (valyl-tRNA synthetase 2, mitochondrial)
- SARS2 (seryl-tRNA synthetase 2, mitochondrial)
- GATC (glutamyl-tRNA amidotransferase subunit C)
- VARS1 (valyl-tRNA synthetase 1)
- QRSL1 (glutaminyl-tRNA amidotransferase subunit QRSL1)
- NARS1 (asparaginyl-tRNA synthetase 1)
- LARS2 (leucyl-tRNA synthetase 2, mitochondrial)
- IARS1 (isoleucyl-tRNA synthetase 1)
- MARS2 (methionyl-tRNA synthetase 2, mitochondrial)
- RARS1 (arginyl-tRNA synthetase 1)
- HARS1 (histidyl-tRNA synthetase 1)
- LARS1 (leucyl-tRNA synthetase 1)
- DARS2 (aspartyl-tRNA synthetase 2, mitochondrial)
- SARS1 (seryl-tRNA synthetase 1)
- MARS1 (methionyl-tRNA synthetase 1)
- DARS1 (aspartyl-tRNA synthetase 1)
- GATB (glutamyl-tRNA amidotransferase subunit B)
- PARS2 (prolyl-tRNA synthetase 2, mitochondrial)
- KARS1 (lysyl-tRNA synthetase 1)
- IARS2 (isoleucyl-tRNA synthetase 2, mitochondrial)
- WARS1 (tryptophanyl-tRNA synthetase 1)
- GARS1 (glycyl-tRNA synthetase 1)

GO term: tRNA aminoacylation
The chemical reactions and pathways by which the various amino acids become bonded to their corresponding tRNAs. The most common route for synthesis of aminoacyl tRNA is by the formation of an ester bond between the 3'-hydroxyl group of the most 3' adenosine of the tRNA and the alpha carboxylic acid group of an amino acid, usually catalyzed by the cognate aminoacyl-tRNA ligase. A given aminoacyl-tRNA ligase aminoacylates all species of an isoaccepting group of tRNA molecules.
Identifier: GO:0043039
Synonyms: aminoacyl-tRNA biosynthesis; aminoacyl-tRNA biosynthetic process; tRNA charging
Parent terms: is a tRNA metabolic process; is a amino acid activation
Child terms with annotated genes: tRNA aminoacylation for protein translation (40); glutaminyl-tRNAGln biosynthesis via transamidation (3)
